resistance to chemicals: decreased (Dipropylenetriamine NONOate)
Candida albicans SC5314, Candida Genome Database phenotype annotations

Parent terms: is a resistance to chemicals: decreased

Genes whose perturbation gives this phenotype (1):
- FDH3 (bifunctional alcohol dehydrogenase/S-(hydroxymethyl)glutathione dehydrogenase): null, homozygous diploid, classical genetics PMID:26039593
